Organism: Homo sapiens
Source: miEAA, Cellular miRNAome Highly expressed mature

microRNAs (13):
- hsa-miR-10a-5p
- hsa-miR-148a-3p
- hsa-miR-191-5p
- hsa-miR-21-5p
- hsa-miR-22-3p
- hsa-miR-26a-5p
- hsa-miR-302a-3p
- hsa-miR-302a-5p
- hsa-miR-302b-3p
- hsa-miR-302d-3p
- hsa-miR-92a-3p
- hsa-miR-92b-3p
- hsa-miR-99b-5p

microRNA set: Highly expressed in iPSC foreskin
